Organism: Caenorhabditis elegans
Source: Alliance of Genome Resources disease annotations
Evidence codes: IEA electronic annotation

Associated genes (1):
- unc-104 (Kinesin-like protein unc-104): implicated via orthology, IEA based on KIF1C (Hsa)

Disease: spastic ataxia 2
A spastic ataxia that is characterized by cerebellar ataxia, spasticity and peripheral neuropathy in the first two decades of life, has material basis in homozygous mutation in the KIF1C gene on chromosome 17p13.
Identifier: DOID:0050941
Synonyms: spastic ataxia 2, autosomal recessive; SPAX2
Parent terms: is a autosomal recessive disease; is a spastic ataxia; is a hereditary spastic paraplegia
